# chondroitin sulfate proteoglycan biosynthetic process

Organism: Danio rerio
Source: Gene Ontology annotations
Aspect: biological process
Evidence codes: IBA biological aspect of ancestor; IEA electronic annotation; IGI genetic interaction; IMP mutant phenotype; ISS sequence or structural similarity

The chemical reactions and pathways resulting in the formation of chondroitin sulfate proteoglycans, which consist of a core protein linked to a chondroitin sulfate glycosaminoglycan. The chondroitin sulfate chain is composed of the repeating disaccharide unit beta-(1,4)-D-glucuronic acid-beta-(1,3)-N-acetyl-D-galactosamine, the latter of which can be O-sulfated. Chondroitin sulfate chains are covalently linked to serine/threonine residues (O-linked) of the core protein via a tetrasaccharide linker sequence (xylose-galactose-galactose-glucuronate).

Genes annotated directly (10):
- b3gat3 (beta-1,3-glucuronyltransferase 3 (glucuronosyltransferase I)): acts upstream of or within, IMP PMID:22869369 | involved in, IBA
- b4galt7 (beta-1,4-galactosyltransferase 7): acts upstream of or within, IMP PMID:31862401
- chst11 (carbohydrate sulfotransferase 11): acts upstream of or within, IMP PMID:19125692
- chst3a (carbohydrate sulfotransferase 3a): involved in, IBA; IEA
- csgalnact1a (chondroitin sulfate N-acetylgalactosaminyltransferase 1a): acts upstream of or within, IGI with ZFIN:ZDB-MRPHLNO-121011-1, ZFIN:ZDB-MRPHLNO-121129-1 PMID:22869369 | involved in, IBA; IEA
- csgalnact2 (chondroitin sulfate N-acetylgalactosaminyltransferase 2): acts upstream of or within, IGI with ZFIN:ZDB-MRPHLNO-121011-1, ZFIN:ZDB-MRPHLNO-121129-1 PMID:22869369 | involved in, IBA; IEA
- ext2 (exostosin glycosyltransferase 2): acts upstream of or within, IGI with ZFIN:ZDB-GENO-121010-7, ZFIN:ZDB-GENO-121129-2 PMID:22869369
- extl3 (exostosin like glycosyltransferase 3): acts upstream of or within, IMP PMID:22869369
- pxylp1 (2-phosphoxylose phosphatase 1): involved in, ISS; IBA
- uxs1 (UDP-glucuronate decarboxylase 1): acts upstream of or within, IMP PMID:20226781; IGI with ZFIN:ZDB-GENO-121010-7, ZFIN:ZDB-GENO-121129-2 PMID:22869369; IMP PMID:22869369

Genes annotated directly: involved in, IBA (6):
- b3gat1a (beta-1,3-glucuronyltransferase 1 (glucuronosyltransferase P) a)
- chpf2 (chondroitin polymerizing factor 2)
- chpfa (chondroitin polymerizing factor a)
- chpfb (chondroitin polymerizing factor b)
- chst7 (carbohydrate sulfotransferase 7)
- xylt2 (xylosyltransferase II)

Identifier: GO:0050650
Synonyms: chondroitin sulfate proteoglycan anabolism; chondroitin sulfate proteoglycan biosynthesis; chondroitin sulfate proteoglycan formation; chondroitin sulfate proteoglycan synthesis; chondroitin sulphate proteoglycan biosynthesis; chondroitin sulphate proteoglycan biosynthetic process
Parent terms: is a proteoglycan biosynthetic process; is a chondroitin sulfate proteoglycan metabolic process; is a protein O-linked glycosylation via xylose
